Organism: Homo sapiens
Source: TFLink, small-scale evidence

Targets (8):
- HIF1A (hypoxia inducible factor 1 subunit alpha): chromatin immunoprecipitation assay, inferred by curator [ReMap, TRRUST]; PMID 29087512, 29126285, 19962963
- SERPINB2 (serpin family B member 2): inferred by curator [TRRUST]; PMID 29087512, 12578825
- ELAVL1 (ELAV like RNA binding protein 1): chromatin immunoprecipitation assay, inferred by curator [ReMap, TRRUST]; PMID 15158469, 29087512, 29126285
- CXCL8 (C-X-C motif chemokine ligand 8): inferred by curator [TRRUST]; PMID 29087512, 21593445
- VEGFA (vascular endothelial growth factor A): chromatin immunoprecipitation assay, inferred by curator [ReMap, TRRUST]; PMID 21507959, 29087512, 29126285, 21656745
- LATS2 (large tumor suppressor kinase 2): chromatin immunoprecipitation assay, inferred by curator [ReMap, TRRUST]; PMID 20335167, 29087512, 29126285
- IL2 (interleukin 2): inferred by curator [TRRUST]; PMID 15634918, 29087512
- IL6 (interleukin 6): inferred by curator [TRRUST]; PMID 29087512, 21656745

Transcription factor: ZNF823 (zinc finger protein 823)
